Organism: Homo sapiens
Source: Enrichr library lncHUB lncRNA Co-Expression
Set type: genes whose expression correlates most with the named gene across public RNA-seq samples
Resource: https://amp.pharm.mssm.edu/lnchub/

Genes (100):
ABHD18, AGO3, ANKAR, ANKRD36, ANKRD36B, ANKRD61, ARID1B, ARL17A, ARL17B, ATAD2B, ATAD5, ATXN3, BAZ2B, BDP1, BIRC6, BRWD1, BTBD18, C11orf65, C6orf163, CARF, CD160, CHD9, EBLN2, GCNT7, GPATCH2L,
GPR52, HELB, HELZ, HYCC2, INO80D, KMT2A, KMT2C, LCOR, LRRC37A, MDM4, MGA, MON2, MPHOSPH9, MYSM1, N4BP2L2, NFAT5, NKTR, NPIPB8, NPIPB9, OCLM, OGT, PHC3, PHIP, PIKFYVE, POU5F2,
PROX2, PUS7L, RC3H1, RICTOR, SHPRH, SMG1, SPDYE1, SPDYE16, SPDYE2, SPDYE2B, SPDYE5, SPDYE6, SPDYE8, SPDYE9, SREK1, TAS2R13, TAS2R19, TAS2R20, TAS2R3, TAS2R30, TAS2R31, TAS2R4, TAS2R43, TAS2R46, TAS2R50,
TET2, TMPPE, TNRC6B, TSSK4, TYW5, UBN2, USF3, USP34, USP45, VPS13B, VPS13C, ZBTB37, ZMYM6, ZNF141, ZNF207, ZNF292, ZNF451, ZNF460, ZNF493, ZNF518A, ZNF66, ZNF782, ZNF808, ZNF81, ZNF852

Set: NADK2-AS1
